Organism: Mus musculus
Source: DoRothEA, low-confidence levels D and E
Confidence scale: A (highest, curated) to E (lowest, predicted from motifs or co-expression)

Confidence E, negative mode of regulation (1):
Trp53

Confidence E, positive mode of regulation (596):
Ankrd13d, Necab3, Zfp64, Rtn4, Ano4, Rpl12, Lpar2, Dnm2, Gabarapl1, Spaca1, Abtb2, Slc43a2, Rptn, 4930524B15Rik, Sult3a2, Brinp1, Habp2, Yjefn3, Tlx1, Defa21, Unc45a, Cby2, Svs3b, Znrf4, Atp6v0a4,
Trpv1, Bpifa1, Bpifa3, Sri, Olfm3, Ngb, Crhr2, Ciao2b, Gpr6, Adam10, Mrps11, Chmp5, Antxr2, Spaca7, Ajuba, CK137956, Slc41a3, Muc16, Krtap5-2, Aldoa, Taf9b, Zpbp2, Defa40, Axin1, Defa20,
Tbr1, Vwa1, Cpq, Pdcl2, Idi1, Bpifa5, Plaat5, Aldoart2, Barhl2, Kcmf1, Nkx2-3, Golga3, Defa39, Tctn3, Sntn, Pglyrp4, Defa31, Chka, Nt5dc2, Hpdl, Krtap4-7, Hnf1b, Spmip9, Srcin1, Akap8l,
Lce1g, Cstdc2, 0610030E20Rik, Maneal, Spata16, Fgf2, Snx12, Gh, Lat, Krtap1-5, Nkx2-2, Tex11, Usp36, Defa33, Defa28, Nhsl3, Cyb5d1, Slco6d1, Mpdz, Tnip3, Tle2, Lrrc73, BC048671, Mrps15, Sntg1,
Otx2, Chchd2l2, Tmppe, Shld2, Map3k7, Aqp7, Capn5, Xkr7, Gck, Afm, Ceacam15, Cpeb2, Ociad2, Hcfc2, Defa37, Mcm7, Nsmaf, Atp2a3, Mrtfb, Etfbl, Defa2, Mettl22, Foxl2, Tmem52b, Abcc12,
Tmem131, Actl9, Cemip2, Sult3a1, Trappc1, Hoxb7, Ncbp3, Frmpd2, Rabepk, Sack1e, Krt34, Ppp1r18, Tbc1d21, Zfp558, Zfp30, Or5au1, Kif2b, Defa30, Phrf1, Spata31d1a, Adgrg7, Mdh1, Rundc3b, Plpp2, Defa42,
Mt4, Dedd2, Ms4a15, Glb1, Wdr59, Nxph1, Tbata, Spata31d1d, Guca1a, Rabgef1, 1110004F10Rik, Prss36, Rab11fip4, Tpm1, Adap1, Tnfsf9, Ano3, Pttg1ip, Sort1, 4933402J07Rik, Alpk3, Shd, Cpn2, Dym, Hpse2,
Zfy2, Chp2, Cldn14, Ceacam19, Slc39a14, Ugt1a8, Pam16, Hoxd13, Tacc2, Galm, Purb, Defa29, Apof, Ggh, Saa4, Akr7a5, Csn3, Ush1g, Slc2a2, Mbl2, Snrpd2, Ints11, Fzd4, Sack1d, Klf4,
Chil4, Tmem132d, Krtap3-3, Emilin3, Tm4sf5, Necap1, Wbp2, Slc6a5, Klk4, Zfp12, Elf4, Gpr176, Ms4a8a, Tmem167b, Insyn2a, Hoxa1, L1cam, Tnni2, Zbtb48, Mthfd2l, Chaf1a, Ggt1, Tgm7, Ttc29, Ceacam9,
Bub1b, Ms4a2, Rexo2, Fam229b, Ugt1a10, Apoa4, Cimip1, Zic3, Ampd2, Cdkl1, Rims1, Khnyn, Heatr5a, Mbp, Aifm2, Pnpla6, Syngr4, Celf6, Tm2d3, Tssk6, Tarbp2, Jph3, Foxa3, Six6, Chil6,
Nisch, Utp18, Adad1, Lbx2, Spmap2, Cldnd1, Decr1, Abcd4, Cabs1, Psmb5, Unk, Lsr, Pdgfa, Epb41l3, Atm, Xrcc4, Rpl10l, Fkbp2, Cetn1, Armc3, Slc22a6, Atxn7, Cxxc1, Lipa, Krt82,
Nos1, Endou, Zfy1, Krt33b, Lsm3, Arfip2, Atoh1, Pld6, Ripk4, Cyb5r2, Per1, Afg3l2, Gtpbp8, Actl7a, Dsn1, Spns1, Adam30, Ube3d, Garin3, Lhx1, Prodh2, Lrrc10, Smyd1, Smad2, Ywhaz,
Sesn1, Sult5a1, Trmt44, Slc2a6, Cacng2, Pnisr, Svs3a, Cpn1, Arhgap1, Loxl3, Bnc2, Abhd16a, Ogfod1, Sim1, Klk8, Ptprm, Amot, Umod, Mrpl37, Gne, Cltc, Exosc10, Smad6, Dmrtc2, Cylc2,
Abca4, Elmod3, Slc17a6, Gjd4, Chia1, Defa3, Padi3, Serpinb12, Lrrc4c, Ssc5d, Mrpl40, Kirrel2, Asb3, Defa38, Myod1, Il6st, Krtap3-2, Cst9, Timm44, Oxt, Ddx42, Rarg, Macrod2, Atp12a, Defa24,
Uncx, Defa34, Ncam1, Cisd1, Sppl2c, Serpina6, Pth, Slc26a1, Otos, Ciao1, Gtf2h1, Triobp, Spata3, Defa17, Sp6, Foxj1, Clu, Apoc1, Chil3, Syn2, Rbmxl2, Dnase2b, Kdm4c, Begain, Hmgcl,
AY761185, Plp1, Fam219a, Tex55, Trpv4, Tat, Prok2, Dmrtb1, Defa27, Fam25a, Aldoart1, Dmrt1, Efnb3, Dnaaf4, Gsn, Unc93a2, Gcg, Zng1, Wdr36, Defa35, Cd300lb, Krt4, Banf2, Lhx3, Fcgrt,
Uggt2, Tbcd, Swi5, Pde7a, Mtcl3, Rpl3l, Or2d2, Ints8, Psmd12, Mfsd11, Napa, Ggct, Abcg8, Paqr9, Slc12a3, Rad54l, Erbb2, Slco1b2, Ubqln1, Fez2, Ptpa, Gcc2, Krtap11-1, Pou3f4, Hao1,
Tcf25, Cnnm2, Slf1, Gtpbp3, Sec13, Defa22, Defa26, Krt32, Wdr7, Defa25, Ppm1j, Hemk2, Elovl7, Sdcbp2, Cttnbp2nl, Spata31d1c, Med26, Lmo1, Sacs, Efcc1, Fut10, Hnrnpf, Pcdh9, Kctd7, Tars1,
Slc17a4, Chil5, Krt33a, Ctxn3, Psma1, Il1f9, Aqp2, Fscb, Nsun7, Npas2, Hexa, Sh3glb1, Cd5l, Nr2e1, Pdha2, Pcid2, Ehbp1l1, Slco6c1, Pdia6, Mmp1b, Ets1, Dgkk, Mthfd2, Kat8, Spata31d1b,
Slc47a1, Sprr4, Hdgfl1, Myh8, C5ar2, Defa43, Lce1e, Rnf220, Rrm2b, Fezf2, Ebf4, Defa41, Dip2a, Ppp1r3f, Tmprss11f, Defa23, Krtap8-1, Ttbk1, Serpinb11, Mrps23, Fam181a, Sfrp2, Tcf24, Ugt1a9, Cmc1,
Atp2a2, Samd9l, Prkrip1, Sct, Ndufa13, Vezf1, Cmtr1, Vwa7, Hepacam2, Garin5b, Atl3, Gcnt3, Tti2, Etfb, Il15ra, Lmtk2, Fetub, Ovol2, Fcho1, Cdkn1b, Cylc1, Nxt2, Wt1, 4930558K02Rik, Aar2,
Nr0b2, Ell3, Exoc3, Tmem54, 4921524J17Rik, Nol12, Card14, Mtmr4, Mrpl2, Lrrc18, Defa32, Ptprk, Unc93a, Defa36, Clip4, Eif5, Pglyrp2, Ccdc185, Helz2, Polk, Gnas, Or2d2b, Ugt3a1, Nefl, Agxt2,
Cacna1f, Crh, Actrt2, Gpc2, Adamts19, Serpina7, Krt31, Tmem270, Rabl3, Ankrd9, Maz, Nfil3, Lrfn2, Rsu1, Brpf1, Memo1, Lrrc14b, Grwd1, Ttyh2, Defa5, Tdrd3, Gtsf1l, Cpa5, Defb36, Magohb,
Dtx2, Dagla, Ptges, Dgkz, Cdh16, Pmch, Rab8a, Ugt3a2, Sh3rf3, Semg1, Casr, Mmp1a, Egln2, Lhfpl3, Rnf133, Znhit6, Trh, Glra3, Adam2, Ttll9, Cxcr3

Transcription factor: Pax2 (paired box 2)
